Organism: Homo sapiens
Source: KEA3, PTMsigDB library
Content: substrates from PTMsigDB

Substrates (5):
- EIF4E (eukaryotic translation initiation factor 4E)
- HNRNPA1 (heterogeneous nuclear ribonucleoprotein A1)
- PNPLA8 (patatin like domain 8, phospholipase A2)
- SFPQ (splicing factor proline and glutamine rich)
- SPRY2 (sprouty RTK signaling antagonist 2)

Kinase: MKNK1 (MAPK interacting serine/threonine kinase 1)
